Organism: Homo sapiens
Source: ChEA3 tissue library, lung
Content: genes co-expressed with the factor in samples of this tissue

Co-expressed genes (300):
MAF1, FBXL15, SHARPIN, SSNA1, SURF1, PPP4C, LMAN2, TREX1, CDK2AP2, LSM10, RNASEK, SCAND1, RPS19BP1, MPG, ZNF581, TMUB1, TEX264, TSPO, CCDC22, NME3, ORAI1, CYBA, EEFSEC, BLOC1S4, HIGD2A,
CNPY3, CLPP, AKR7A2, GUK1, SMIM29, FTH1, GPR108, NR1H2, SDHB, RP11-572P18.1, DGCR6L, APRT, AIP, ENDOG, ZDHHC12, IGFLR1, BCAP31, ORMDL2, TSSC4, SNAPC2, CYB561D2, UBE2L6, HAX1, PEF1, FAM89B,
TPRA1, MRPL10, AGTRAP, B3GALT4, TRAPPC6A, UXT, ATP5F1D, SDHAF1, FBXW5, COPE, SF3B5, SPCS2P4, YDJC, UBE2D2, UQCRFS1P1, DDIT4, BACC1, TRADD, FXYD5, MIF, ANTKMT, SLC25A11, TMEM203, SDF2L1, OXLD1,
ACD, RANGRF, TIMM17B, RNPEPL1, GPKOW, S1PR4, POLR1H, CCDC12, METTL23, ALKBH7, COX4I1, TSR3, RNF5, SLC61A1, RCE1, RNF113A, SLC75A1, PGLS, ETHE1, SELENOK, GCHFR, CUEDC2, MOSPD3, SS18L2, NFU1,
UBL7, ECH1, NHERF1, NT5C, VPS28, LYSMD2, DDT, CIAO2B, JOSD2, SPATA2L, MCRIP2, TUSC2, NUBP2, METTL26, BCL7B, BORCS6, SPSB3, ARPC3, MOB2, PSMB10, BAD, DEDD2, STUB1, BOLA1, TRIR,
IMP3, RAB33A, PREB, MVB12A, TRPT1, NMB, RP11-651P23.4, EMC7, CHST7, NXT1, DPP7, LAMTOR4, ARF1, PARD6A, ACADS, ZNF821, COMMD7, PCIF1, CMTM3, RAB5IF, FPGS, SMDT1, CTD-2021K4.1, RGS19, ISCU,
DNAJC4, ZNF296, SLC25A1, SHKBP1, COMTD1, PQBP1, EEF1D, IDH3G, ZC3H3, BAK1, ARL6IP4, NUDT18, PLEKHF1, TNIP2, ALDOA, MZT2B, DCXR, MLST8, EMC6, AGPAT2, CLIC1, COMMD5, NSMCE3, LAMTOR5, SYS1,
KRT10, TECR, ISG20, ABHD14B, GNG5, NOP10, EMP3, MYG1, GTF3A, PRELID1, F8A1, FAM174C, IL2RG, TMEM179B, TSEN34, DNAJB9, PRR7, SIAH2, MIF4GD, EMC9, MRPS34, PUF60, TBCC, STX10, CDC26,
BTG1, VKORC1, MCUB, ALG12, CIB1, TRABD, GATA3, MAP2K3, PTPMT1, BID, CCM2, CDC34, CD7, MZT2A, TBC1D25, RNF126, PLAAT4, RDH14, TMEM160, SEPHS2, SGF29, PRR13, EIF1B, SNAI3, CRADD,
TMEM222, GNA15, CLEC2B, AC004057.1, C1orf35, FBXO6, NDUFB11, MCRIP1, ATP6V0B, RHBDD2, SMCO4, PGP, SYNGR2, NRBF2, AURKAIP1, LPXN, RAMAC, RP11-577H5.5, NBDY, COX14, JTB, B4GALT7, TBL3, ZNHIT2, R3HDM4,
SHISA5, ACOT4, ZNF672, PLAAT3, TWF2, GYPC, RP11-61L23.2, SEC61B, CASTOR1, PPP1R11, PARL, RPP25L, NDUFB8, CHMP2A, PYCARD, ADCK2, LENG1, THAP4, THEM6, PAXX, EIF3FP3, KLRB1, EIF4EP2, TMEM35B, DHRS3,
SLX1A, SLC25A38, TRBC1, TERF2IP, THAP11, DPM3, DPM2, POMC, ATP6V1F, NUDT2, TOLLIP, RGS14, TIMM29, HMCES, RELB, RNH1, ATRAID, MRPL28, RAB24, SMPD2, NR1D1, DHDH, GTF2E2, NCBP2AS2, POP7

Transcription factor: ZNF524 (zinc finger protein 524)
